# swi/snf superfamily-type complex

Organism: Homo sapiens
Source: Harmonizome dataset COMPARTMENTS Text-mining Protein Localization Evidence Scores
Set type: cellular component
Association: protein-cellular component associations from automated text-mining of biomedical literature
Measurement: association by text-mining

A protein complex that contains an ortholog of the Saccharomyces ATPase Swi2/Snf2 as one of the core components and mediates assembly of nucleosomes, changes to the spacing or structure of nucleosomes, or some combination of those activities in a manner that requires ATP. (Gene Ontology, GO_0070603)

Genes (530):
SMARCA4, SMARCA2, SMARCB1, CHD4, SMARCC1, MTA1, MTA2, ARID1A, PBRM1, ACTL6A, SMARCE1, SMARCA5, MTA3, BANF1, HDAC1, BAZ1B, SMARCC2, SMARCA1, H3-3A, H3-3B, H3-7, RBBP4, ARID1B, ZFPM1, HDAC9,
HDAC2, THBS4, CHD3, WIPF2, PHF10, GATAD2B, DNAH8, H2AC18, H2AC20, H2AC19, BRD7, SIN3A, ARID2, RCOR1, YEATS4, ACTL6B, GATAD2A, H4C15, H4C11, H4C3, H4C2, H4C9, H4C8, H4C12, H4C4,
H4C5, H4C6, H4C1, H4C14, H4C13, H4C16, H2AZ1, CDK2AP1, MBD3L1, DPF1, BCL11B, MBD3, KDM1A, MACROH2A1, SMARCD2, DPF3, NR3C1, H2AC7, H2AC14, H2AJ, H2AC12, H2AC17, H2AC11, MACROH2A2, H2AC8,
H2AC4, H2AZ2, H2AB1, H2AB2, CHRAC1, YY1, POLE3, FOXA1, KAT5, EBF1, ACTR8, HIC1, MBD3L2, SRCAP, SALL1, BAZ2A, SETDB1, PCCA, DPF2, H2AX, TP53, ARID3A, PRMT5, SMARCD3, RUVBL2,
TRIM9, ESR1, PHF6, ZNF668, SETD2, NANOG, BRCA1, CARM1, ADNP, ZNF521, ZFHX4, ZNF14, KLF1, MYBBP1A, TFAP2C, SS18L1, PAX5, CECR2, EYA1, BCOR, TRIM27, INO80C, PRMT7, CHD1, KAT2A,
HDAC3, MUM1, ZNF154, RBBP7, WAC, ATM, DNMT3B, ZGPAT, SUV39H1, CHD7, NCOR1, ZNF827, BCL7C, TSHZ3, ZZZ3, BPTF, BAP1, ACTR3B, ATRX, NAP1L1, IRF4, BAZ1A, LGALS4, RASA2, AKIRIN2,
SS18, CDX2, MYB, SALL4, RUNX1, EYA3, BATF, ZFPM2, DNMT1, BRD9, EP400, CREBBP, PIMREG, GFI1B, BCL7A, VDR, UTP3, RNF168, LMO2, FOXK1, MBD2, MCPH1, CD4, MCRS1, EPM2AIP1,
GATA2, MYOD1, KDM5A, PIAS1, EPHA6, KAT14, GIGYF2, CCL14, SPO11, KLF4, ISYNA1, SIRT1, TBC1D24, PAX2, BCL6, PKNOX1, EZH2, WDR5, FOXP4, CDX4, CTCF, TTF1, NFRKB, SGK2, TAL1,
GMNN, NAB2, SETD1A, TBP, XPC, FOXK2, CYP27B1, MECP2, FOXP1, RAD21, PIH1D1, PIAS2, FOXJ2, REST, TBX18, E2F7, RELB, GATA3, EOMES, KAT2B, KAT7, EGLN3, ALX1, APPL1, EGLN2,
TBX20, METTL3, EGR1, H2BC26, H2BC18, H2BC9, H2BC5, H2BC4, H2BC7, PRMT1, H2BC1, ATP11A, HDAC5, L3MBTL2, ATOH1, LAMTOR2, NPRL3, ETS1, PIAS3, B3GNT3, PRKAA2, VNN1, SATB1, TRIM28, MED7,
CEBPB, RAG2, PSIP1, SPI1, LECT2, MAF, MARS1, NAB1, CPEB1, ZMIZ1, GTF2I, PPP2R1A, NEUROD2, MLLT1, CDKN1A, ZNF217, LIF, MYOG, AR, MND1, JCHAIN, PHF8, TRIM24, PCNA, ZNF423,
EGR2, MECOM, ING5, SAE1, ATR, IKZF1, UHRF1, ING1, PHF21A, CCND3, KLF10, RB1, EP300, GNL3L, TRAC, PHF19, RPL26L1, NFATC2IP, FOSL2, DEK, KAT8, ELF5, POLR2E, SLBP, TET1,
KDM3A, CYP19A1, SUPT6H, NPAS2, XRCC6, ZNF143, RNF8, HOXD9, MITF, PRDM9, BMP10, HNMT, RAD18, CENPS, SSX1, RSF1, STRA13, MYH1, GSAP, SIRT7, S100A13, MAML1, VRK1, PPARGC1B, HMGB1,
SIX1, BRD3, ADRM1, CRABP1, SUPT20H, HLTF, RAD54B, ADAMTS1, UCHL3, EML1, CAND1, CAND2, SIK1, RPS5, ADAM23, TFF1, RBP2, TLX1, PIF1, AVPR1A, HDAC10, IL7R, USP2, MYCBP, PIGM,
HCFC1, ADAM28, GBX2, KMT5B, CTBP1, VPS72, SETD1B, CDC73, CRABP2, KDM4A, WDR77, OXA1L, ZBTB7A, SAP18, DCAF1, CXXC1, KDM5B, RPS6KA5, CITED1, SFTPA2, PTF1A, FZD3, SIN3B, HAND2, TWIST1,
CERT1, ASPH, RUVBL1, SAP30, ZNF222, CDKN1C, ATF2, KLF9, GHRHR, TBX21, CIDEB, RPL26, HBG2, XRCC3, TRIM10, IRAK3, TAF1L, TRIM26, FANCI, IPO13, AKR1C4, CRTC2, CENPA, TRIM15, RAD51,
CBFA2T3, CDH3, HOXB4, ERCC6L, H1-3, CYP17A1, UBA2, NOTUM, HARS1, TET2, SPTB, STN1, NIT1, CDH1, WASH7P, WASH6P, WASHC1, NDN, IL22, HDAC4, FOXH1, SIX2, BRWD1, AICDA, BCL11A,
LDB1, STAT3, RAB25, FOXP3, MAT2A, RPA2, RNF2, WIF1, TCF7L2, HPSE, NUPR1, FOXA2, TCF7, TIPIN, CIITA, SOX6, DDX21, CDKN2D, MORF4, RSPO1, RELA, HDAC11, EHMT1, MEIS1, NFE2,
TDG, CREB1, CHD1L, TAF1, SFTPA1, KMT2B, H1-5, TCF12, SOCS3, EWSR1, BMI1, EGR3, CDA, CDK2, FANCD2, PLAUR, SENP1, PELP1, ID1, UBTF, NIPBL, ABCA1, PTER, CNTLN, MGAM,
NOTCH1, WAS, CDK6, DDX19B, CUL1, RRAD, TAX1BP1, CYP7A1, PNPLA3, AADAT, TAF8, EHF, TADA2A, CD44, PRMT3, HIPK3, SKP1, SOX11, BTAF1, SGK3, GHRL, NFIB, TADA3, TOP1, SMC3,
PARP1, PSMC5, CENPC, CCND2, E2F6, FOXM1, SFPQ, VMP1, ETS2, ACTN4, FLII, LYZ, MTSS1, DAD1, STAT6, ARG2, JUN, POU2F1, KLF2, RAG1, CR2, JARID2, PRC1, NFYB, METTL13,
CDX1, MYEF2, OTX2, GCNT2, SP1
